# atypical lipomatous tumor

Organism: Homo sapiens
Source: Harmonizome dataset DISEASES Text-mining Gene-Disease Association Evidence Scores
Set type: disease
Association: gene-disease associations from automated text-mining of biomedical literature
Measurement: association by text-mining

Genes (75):
MDM2, CDK4, TSPAN31, IPO9, AMDHD1, HMGA2, HELB, PTPRQ, FUS, DDIT3, CD34, ZFTA, CPM, PLAG1, RCBTB2, MFHAS1, YEATS4, EI24, CLEC18C, CLEC18A, DLEU1, TSFM, MRTFB, SOX21, PTPRR,
NAV3, DNPH1, PAWR, ZIC1, TP53, CDKN2A, GNS, PKP1, FABP4, SYT1, TSPAN8, AKT2, CLIP1, PRC1, TLE1, SMUG1, DDR2, FRS2, MYOG, YARS1, LPP, RB1, JMJD6, SELENBP1, MB,
CNOT2, ITM2B, PPARG, HBA1, MLANA, HBA2, SULT2B1, ACTN4, HJV, ANO1, NEBL, TOP2A, ARHGEF1, PML, AURKA, MIR145, AMBP, HRAS, ESAM, MYOD1, CALB2, LYZ, F8, WT1, MPO
